congenital myopathy 19
Xenopus tropicalis, Alliance of Genome Resources disease annotations

A congenital myopathy that is characterized by infantile-onset of progressive muscle weakness and atrophy associated with scoliosis, variably impaired walking, and dysmorphic facial features and that has material basis in homozygous mutation in the PAX7 gene on chromosome 1p36.

Identifier: DOID:0081351
Synonyms: CMYO19; CMYP19; MYOSCO; Progressive Congenital Myopathy with Scoliosis
Parent terms: is a autosomal recessive disease; is a scoliosis; is a congenital myopathy
Evidence codes: IEA electronic annotation

Associated genes (1):
- pax7 (paired box 7): implicated via orthology, IEA based on PAX7 (Hsa)
